Organism: Homo sapiens
Source: miEAA, KEGG mature (part 1 of 2)

microRNAs (1788):
hsa-miR-6887-5p, hsa-miR-299-5p, hsa-miR-421, hsa-miR-1244, hsa-miR-4777-5p, hsa-miR-514a-3p, hsa-miR-22-3p, hsa-miR-8061, hsa-miR-1268a, hsa-miR-3675-3p, hsa-miR-8058, hsa-miR-590-3p, hsa-miR-7109-3p, hsa-miR-335-3p, hsa-miR-6882-3p, hsa-miR-6854-5p, hsa-miR-328-5p, hsa-miR-922, hsa-miR-4491, hsa-miR-26b-5p, hsa-miR-29a-5p, hsa-miR-3191-5p, hsa-miR-3937, hsa-miR-376a-3p, hsa-miR-585-5p,
hsa-miR-641, hsa-miR-6892-3p, hsa-miR-6796-5p, hsa-miR-6833-3p, hsa-miR-4435, hsa-miR-324-5p, hsa-miR-1206, hsa-miR-409-5p, hsa-miR-5591-5p, hsa-miR-7845-5p, hsa-miR-576-3p, hsa-miR-4520-3p, hsa-miR-6821-3p, hsa-miR-7156-5p, hsa-miR-5195-3p, hsa-miR-616-5p, hsa-miR-892b, hsa-miR-615-3p, hsa-miR-1245a, hsa-miR-4300, hsa-miR-185-3p, hsa-miR-548l, hsa-miR-1245b-3p, hsa-miR-6726-5p, hsa-let-7i-3p,
hsa-miR-616-3p, hsa-miR-6781-3p, hsa-miR-7150, hsa-miR-7973, hsa-miR-544b, hsa-miR-5581-3p, hsa-miR-4297, hsa-miR-5688, hsa-miR-492, hsa-miR-223-3p, hsa-miR-500b-3p, hsa-miR-6888-3p, hsa-miR-642b-3p, hsa-let-7c-3p, hsa-miR-6734-3p, hsa-miR-6770-3p, hsa-miR-4746-5p, hsa-miR-101-3p, hsa-miR-1255a, hsa-miR-106a-5p, hsa-miR-20b-3p, hsa-miR-4671-3p, hsa-miR-376a-5p, hsa-miR-4268, hsa-miR-5002-3p,
hsa-miR-6790-5p, hsa-miR-29a-3p, hsa-miR-7706, hsa-miR-1912-3p, hsa-miR-3663-5p, hsa-miR-6738-5p, hsa-miR-3921, hsa-miR-890, hsa-miR-548ag, hsa-miR-7843-5p, hsa-miR-4802-3p, hsa-miR-1246, hsa-miR-6877-3p, hsa-miR-363-3p, hsa-miR-196b-3p, hsa-miR-4504, hsa-miR-4438, hsa-miR-7106-5p, hsa-miR-3943, hsa-miR-378e, hsa-miR-574-3p, hsa-miR-9500, hsa-miR-4685-3p, hsa-miR-4436a, hsa-miR-4529-5p,
hsa-miR-525-3p, hsa-miR-6814-5p, hsa-miR-4632-5p, hsa-miR-3120-3p, hsa-miR-6854-3p, hsa-miR-6883-5p, hsa-miR-218-1-3p, hsa-miR-4665-3p, hsa-miR-648, hsa-miR-5787, hsa-miR-422a, hsa-miR-4732-5p, hsa-miR-647, hsa-miR-378d, hsa-miR-1261, hsa-miR-7151-3p, hsa-miR-651-5p, hsa-miR-764, hsa-miR-2909, hsa-miR-133a-3p, hsa-miR-6867-5p, hsa-miR-6838-3p, hsa-miR-4280, hsa-miR-7155-5p, hsa-miR-557,
hsa-let-7c-5p, hsa-miR-509-5p, hsa-miR-6132, hsa-miR-6762-5p, hsa-miR-4666a-3p, hsa-miR-3972, hsa-miR-7844-5p, hsa-miR-145-5p, hsa-miR-6501-3p, hsa-miR-8070, hsa-miR-6852-5p, hsa-miR-4652-3p, hsa-miR-1183, hsa-miR-4649-5p, hsa-miR-6885-5p, hsa-miR-4522, hsa-miR-493-3p, hsa-miR-7-5p, hsa-miR-3124-3p, hsa-miR-6859-5p, hsa-miR-5186, hsa-miR-3189-5p, hsa-miR-1227-3p, hsa-miR-6873-3p, hsa-miR-548az-5p,
hsa-miR-4480, hsa-miR-1292-3p, hsa-miR-6780a-5p, hsa-miR-651-3p, hsa-miR-6824-3p, hsa-miR-1298-5p, hsa-miR-1228-3p, hsa-miR-134-5p, hsa-miR-7107-5p, hsa-miR-573, hsa-miR-593-5p, hsa-miR-3679-3p, hsa-miR-4642, hsa-miR-585-3p, hsa-miR-6829-5p, hsa-miR-3907, hsa-miR-5694, hsa-miR-519b-5p, hsa-miR-6743-5p, hsa-let-7g-5p, hsa-miR-3689f, hsa-miR-6736-3p, hsa-miR-520h, hsa-miR-485-5p, hsa-miR-513a-5p,
hsa-miR-30c-2-3p, hsa-miR-4428, hsa-miR-3127-3p, hsa-miR-1299, hsa-miR-4757-5p, hsa-miR-320c, hsa-miR-3176, hsa-miR-582-5p, hsa-miR-3135a, hsa-miR-5009-5p, hsa-miR-5586-5p, hsa-miR-124-5p, hsa-miR-4735-3p, hsa-miR-2278, hsa-miR-155-5p, hsa-miR-4691-3p, hsa-miR-885-3p, hsa-miR-206, hsa-miR-2115-5p, hsa-miR-4640-5p, hsa-miR-302a-5p, hsa-miR-32-5p, hsa-miR-2116-3p, hsa-miR-208a-3p, hsa-miR-27a-3p,
hsa-miR-143-3p, hsa-miR-6505-5p, hsa-miR-6732-5p, hsa-miR-1243, hsa-miR-6763-3p, hsa-miR-382-5p, hsa-miR-8063, hsa-miR-3978, hsa-miR-4695-3p, hsa-miR-548o-5p, hsa-miR-5582-3p, hsa-miR-1179, hsa-miR-448, hsa-miR-4739, hsa-miR-607, hsa-miR-548aq-3p, hsa-miR-4755-5p, hsa-miR-8082, hsa-miR-6855-5p, hsa-miR-4668-5p, hsa-miR-6510-3p, hsa-miR-8081, hsa-miR-558, hsa-miR-6817-5p, hsa-miR-33a-5p,
hsa-miR-548am-5p, hsa-miR-193b-5p, hsa-miR-18a-5p, hsa-miR-198, hsa-miR-190a-5p, hsa-miR-125a-3p, hsa-miR-4311, hsa-miR-524-3p, hsa-miR-519c-5p, hsa-miR-6504-3p, hsa-miR-4433a-5p, hsa-miR-4286, hsa-miR-502-3p, hsa-miR-520b-3p, hsa-miR-877-5p, hsa-miR-3689d, hsa-miR-4464, hsa-miR-6088, hsa-miR-639, hsa-miR-6077, hsa-miR-3671, hsa-miR-4666a-5p, hsa-miR-4450, hsa-miR-3664-3p, hsa-miR-2467-5p,
hsa-miR-520g-3p, hsa-miR-329-3p, hsa-miR-16-5p, hsa-miR-663a, hsa-miR-4716-3p, hsa-miR-4446-3p, hsa-miR-548ap-5p, hsa-miR-6771-5p, hsa-miR-4718, hsa-miR-433-3p, hsa-miR-7109-5p, hsa-miR-6804-3p, hsa-miR-548am-3p, hsa-miR-2861, hsa-miR-1908-5p, hsa-miR-3667-3p, hsa-miR-4733-5p, hsa-miR-296-3p, hsa-miR-3162-5p, hsa-miR-92a-3p, hsa-miR-454-3p, hsa-miR-4742-3p, hsa-miR-122-5p, hsa-miR-3156-3p, hsa-miR-6803-5p,
hsa-miR-367-5p, hsa-miR-3134, hsa-miR-8069, hsa-miR-493-5p, hsa-miR-4791, hsa-miR-5588-5p, hsa-miR-4756-5p, hsa-miR-188-5p, hsa-miR-3605-5p, hsa-miR-487a-3p, hsa-miR-6780a-3p, hsa-miR-624-5p, hsa-miR-4690-3p, hsa-miR-29c-3p, hsa-miR-6833-5p, hsa-miR-548aw, hsa-miR-4688, hsa-miR-6876-3p, hsa-miR-570-3p, hsa-miR-4267, hsa-miR-6810-3p, hsa-miR-4306, hsa-miR-4505, hsa-miR-6508-5p, hsa-miR-202-5p,
hsa-miR-26b-3p, hsa-miR-6827-5p, hsa-miR-323a-3p, hsa-miR-302d-3p, hsa-miR-4769-3p, hsa-miR-6718-5p, hsa-miR-3198, hsa-miR-4793-5p, hsa-miR-6848-5p, hsa-miR-1913, hsa-miR-3150a-3p, hsa-miR-4720-3p, hsa-miR-3688-3p, hsa-miR-6825-5p, hsa-miR-29b-3p, hsa-miR-6871-3p, hsa-miR-7851-3p, hsa-miR-4799-5p, hsa-miR-1908-3p, hsa-miR-4693-3p, hsa-miR-450b-5p, hsa-miR-548as-5p, hsa-miR-449a, hsa-miR-3689c, hsa-miR-4518,
hsa-miR-6853-5p, hsa-miR-4260, hsa-miR-548g-3p, hsa-miR-17-3p, hsa-miR-154-5p, hsa-miR-3160-5p, hsa-miR-6879-3p, hsa-miR-3609, hsa-miR-7847-3p, hsa-miR-6884-3p, hsa-miR-190b-5p, hsa-miR-330-3p, hsa-miR-6802-5p, hsa-miR-122-3p, hsa-miR-3692-5p, hsa-miR-548ap-3p, hsa-miR-5000-3p, hsa-miR-4663, hsa-miR-8485, hsa-miR-371b-3p, hsa-miR-6786-3p, hsa-miR-4668-3p, hsa-miR-938, hsa-miR-5089-5p, hsa-miR-6851-5p,
hsa-miR-4758-3p, hsa-miR-515-5p, hsa-miR-4696, hsa-miR-550b-2-5p, hsa-miR-627-3p, hsa-miR-8076, hsa-miR-1910-3p, hsa-miR-3917, hsa-miR-4717-3p, hsa-miR-4784, hsa-miR-8088, hsa-miR-6086, hsa-miR-125b-5p, hsa-miR-6766-5p, hsa-miR-1226-3p, hsa-miR-4327, hsa-miR-4684-3p, hsa-miR-3202, hsa-miR-6786-5p, hsa-miR-6862-5p, hsa-miR-3161, hsa-miR-4783-5p, hsa-miR-5001-5p, hsa-miR-4723-5p, hsa-miR-186-5p,
hsa-miR-548bb-5p, hsa-miR-140-3p, hsa-miR-4738-3p, hsa-miR-3135b, hsa-miR-361-3p, hsa-miR-6508-3p, hsa-miR-4769-5p, hsa-miR-6869-5p, hsa-miR-4671-5p, hsa-miR-4733-3p, hsa-miR-769-5p, hsa-miR-770-5p, hsa-miR-331-3p, hsa-miR-3196, hsa-miR-7114-5p, hsa-miR-411-3p, hsa-miR-487b-3p, hsa-miR-6501-5p, hsa-miR-6795-5p, hsa-miR-6769b-3p, hsa-miR-2116-5p, hsa-miR-4516, hsa-miR-3151-5p, hsa-miR-548h-5p, hsa-miR-6822-5p,
hsa-miR-4425, hsa-miR-152-3p, hsa-miR-7111-3p, hsa-miR-3169, hsa-miR-488-3p, hsa-miR-3617-5p, hsa-miR-1304-5p, hsa-miR-301b-3p, hsa-miR-519e-3p, hsa-miR-6753-3p, hsa-miR-3920, hsa-miR-2682-3p, hsa-miR-567, hsa-miR-6758-3p, hsa-miR-6777-3p, hsa-miR-4725-3p, hsa-miR-548ah-5p, hsa-miR-1228-5p, hsa-miR-7157-5p, hsa-miR-4488, hsa-miR-3657, hsa-miR-3148, hsa-miR-1915-3p, hsa-miR-6079, hsa-miR-5589-3p,
hsa-miR-4741, hsa-miR-581, hsa-miR-124-3p, hsa-miR-874-3p, hsa-miR-542-3p, hsa-miR-378i, hsa-miR-4455, hsa-miR-5571-5p, hsa-miR-10a-5p, hsa-miR-204-5p, hsa-miR-1301-3p, hsa-miR-4423-5p, hsa-miR-5699-5p, hsa-miR-1247-3p, hsa-miR-299-3p, hsa-miR-4503, hsa-miR-6873-5p, hsa-miR-6777-5p, hsa-miR-548d-5p, hsa-miR-15a-5p, hsa-miR-7856-5p, hsa-miR-4760-3p, hsa-miR-520a-3p, hsa-miR-495-5p, hsa-miR-6832-5p,
hsa-miR-605-5p, hsa-miR-320d, hsa-miR-3613-5p, hsa-miR-510-3p, hsa-miR-6750-5p, hsa-miR-4720-5p, hsa-miR-370-3p, hsa-miR-4729, hsa-miR-3646, hsa-miR-5572, hsa-miR-1251-3p, hsa-miR-4770, hsa-miR-548f-5p, hsa-miR-6742-3p, hsa-miR-3129-5p, hsa-miR-6801-5p, hsa-miR-548an, hsa-miR-106b-5p, hsa-miR-6884-5p, hsa-miR-373-5p, hsa-miR-6512-3p, hsa-miR-143-5p, hsa-miR-940, hsa-miR-1199-5p, hsa-miR-219b-3p,
hsa-miR-4722-3p, hsa-miR-3662, hsa-miR-33a-3p, hsa-miR-5698, hsa-miR-3201, hsa-miR-4301, hsa-miR-371b-5p, hsa-miR-7153-5p, hsa-miR-1324, hsa-miR-8083, hsa-miR-1225-3p, hsa-miR-6888-5p, hsa-miR-4780, hsa-miR-6134, hsa-miR-128-1-5p, hsa-miR-6809-3p, hsa-miR-150-5p, hsa-miR-500a-5p, hsa-miR-6808-5p, hsa-miR-513a-3p, hsa-miR-4328, hsa-miR-95-5p, hsa-miR-4639-5p, hsa-miR-4524b-5p, hsa-miR-4433a-3p,
hsa-miR-6733-5p, hsa-miR-3925-5p, hsa-miR-338-3p, hsa-miR-193a-3p, hsa-miR-4743-3p, hsa-miR-5011-5p, hsa-miR-326, hsa-miR-92a-1-5p, hsa-miR-335-5p, hsa-miR-410-3p, hsa-miR-660-3p, hsa-miR-431-5p, hsa-miR-3682-5p, hsa-miR-4291, hsa-miR-615-5p, hsa-miR-28-5p, hsa-miR-1911-5p, hsa-miR-1306-5p, hsa-miR-3157-5p, hsa-miR-579-3p, hsa-miR-4489, hsa-miR-1271-5p, hsa-miR-548ai, hsa-miR-592, hsa-miR-6858-5p,
hsa-miR-629-3p, hsa-miR-656-3p, hsa-miR-4681, hsa-miR-514b-5p, hsa-miR-4492, hsa-miR-224-5p, hsa-miR-1827, hsa-miR-8054, hsa-miR-499a-5p, hsa-miR-6815-5p, hsa-miR-586, hsa-miR-3166, hsa-miR-4258, hsa-miR-378c, hsa-miR-6783-5p, hsa-miR-4709-3p, hsa-miR-584-5p, hsa-miR-548av-5p, hsa-miR-507, hsa-miR-20b-5p, hsa-miR-1269a, hsa-miR-6891-5p, hsa-miR-7515, hsa-miR-1236-3p, hsa-miR-3692-3p,
hsa-miR-4680-3p, hsa-miR-3622b-5p, hsa-miR-3934-5p, hsa-miR-892c-5p, hsa-miR-4261, hsa-miR-3652, hsa-miR-6819-5p, hsa-miR-4512, hsa-miR-5682, hsa-miR-4712-5p, hsa-miR-4525, hsa-miR-6764-3p, hsa-miR-4703-3p, hsa-miR-212-5p, hsa-miR-4715-5p, hsa-miR-4705, hsa-miR-6748-3p, hsa-miR-1260a, hsa-miR-4726-3p, hsa-miR-548av-3p, hsa-miR-432-3p, hsa-miR-491-5p, hsa-miR-215-5p, hsa-let-7a-2-3p, hsa-miR-18b-3p,
hsa-miR-6785-5p, hsa-miR-4292, hsa-miR-6856-5p, hsa-miR-3916, hsa-miR-2054, hsa-miR-6500-5p, hsa-miR-6848-3p, hsa-miR-483-3p, hsa-miR-6727-3p, hsa-miR-597-5p, hsa-miR-891b, hsa-miR-204-3p, hsa-miR-6840-3p, hsa-miR-4711-5p, hsa-miR-1825, hsa-miR-6737-5p, hsa-miR-3149, hsa-miR-3128, hsa-miR-6778-5p, hsa-miR-4762-3p, hsa-miR-1229-3p, hsa-miR-3167, hsa-miR-645, hsa-miR-211-5p, hsa-miR-5581-5p,
hsa-miR-512-3p, hsa-miR-659-3p, hsa-miR-30b-3p, hsa-miR-4658, hsa-miR-939-3p, hsa-miR-3151-3p, hsa-miR-4683, hsa-miR-2467-3p, hsa-miR-205-3p, hsa-miR-6828-5p, hsa-miR-6779-5p, hsa-miR-3177-5p, hsa-miR-3672, hsa-miR-1293, hsa-miR-548t-5p, hsa-miR-1248, hsa-miR-4446-5p, hsa-miR-6836-5p, hsa-miR-515-3p, hsa-miR-3940-5p, hsa-miR-128-2-5p, hsa-miR-3660, hsa-miR-6832-3p, hsa-miR-4707-5p, hsa-miR-181b-3p,
hsa-miR-1976, hsa-miR-367-3p, hsa-miR-7113-3p, hsa-miR-221-5p, hsa-miR-33b-5p, hsa-miR-6875-5p, hsa-miR-3973, hsa-miR-637, hsa-miR-6795-3p, hsa-miR-4799-3p, hsa-miR-562, hsa-miR-4434, hsa-miR-497-3p, hsa-miR-4756-3p, hsa-miR-137-3p, hsa-miR-3960, hsa-miR-4650-3p, hsa-miR-320b, hsa-miR-6792-3p, hsa-miR-154-3p, hsa-miR-646, hsa-miR-4330, hsa-miR-504-3p, hsa-miR-3911, hsa-miR-92b-5p,
hsa-miR-4495, hsa-miR-6842-5p, hsa-miR-7161-5p, hsa-miR-548au-5p, hsa-miR-1255b-5p, hsa-miR-372-5p, hsa-miR-520c-5p, hsa-miR-3185, hsa-miR-1271-3p, hsa-miR-193b-3p, hsa-miR-5684, hsa-miR-6751-3p, hsa-miR-588, hsa-miR-642a-5p, hsa-miR-19b-2-5p, hsa-miR-6801-3p, hsa-miR-3192-3p, hsa-miR-6074, hsa-miR-548aa, hsa-miR-373-3p, hsa-miR-3680-3p, hsa-miR-103a-3p, hsa-miR-3200-5p, hsa-miR-593-3p, hsa-miR-362-3p,
hsa-miR-3189-3p, hsa-miR-3184-5p, hsa-miR-302e, hsa-miR-217-5p, hsa-miR-548n, hsa-miR-4662a-5p, hsa-miR-1915-5p, hsa-miR-887-5p, hsa-miR-219b-5p, hsa-miR-6722-3p, hsa-miR-374c-5p, hsa-miR-4527, hsa-miR-4324, hsa-miR-920, hsa-miR-491-3p, hsa-miR-6802-3p, hsa-miR-6499-3p, hsa-miR-511-3p, hsa-miR-216b-3p, hsa-miR-127-5p, hsa-miR-451a, hsa-miR-103b, hsa-miR-3179, hsa-miR-548ad-5p, hsa-miR-765,
hsa-miR-1276, hsa-miR-4452, hsa-miR-1207-5p, hsa-miR-302f, hsa-miR-6513-5p, hsa-miR-2110, hsa-miR-17-5p, hsa-miR-8057, hsa-miR-4721, hsa-miR-4804-3p, hsa-miR-6503-3p, hsa-miR-200c-3p, hsa-miR-6774-5p, hsa-miR-3925-3p, hsa-miR-873-5p, hsa-miR-1587, hsa-miR-5589-5p, hsa-miR-3664-5p, hsa-miR-4704-3p, hsa-miR-199a-3p, hsa-miR-3938, hsa-miR-4653-5p, hsa-miR-1295a, hsa-miR-574-5p, hsa-miR-6766-3p,
hsa-let-7i-5p, hsa-miR-4265, hsa-miR-1180-3p, hsa-miR-146a-3p, hsa-miR-598-3p, hsa-miR-92b-3p, hsa-miR-103a-2-5p, hsa-miR-107, hsa-miR-4755-3p, hsa-miR-1343-5p, hsa-miR-664a-3p, hsa-miR-4661-3p, hsa-miR-5683, hsa-miR-495-3p, hsa-miR-383-3p, hsa-miR-145-3p, hsa-miR-2277-3p, hsa-miR-6721-5p, hsa-miR-1-5p, hsa-miR-4695-5p, hsa-let-7a-5p, hsa-miR-93-3p, hsa-miR-627-5p, hsa-miR-182-5p, hsa-miR-4706,
hsa-miR-580-3p, hsa-miR-4796-3p, hsa-miR-3913-5p, hsa-miR-548u, hsa-miR-6509-3p, hsa-miR-5194, hsa-miR-6870-5p, hsa-miR-5196-5p, hsa-miR-4768-5p, hsa-miR-5681a, hsa-miR-142-5p, hsa-miR-6895-3p, hsa-miR-6735-3p, hsa-miR-6865-5p, hsa-miR-548d-3p, hsa-miR-3175, hsa-miR-4778-5p, hsa-miR-4257, hsa-miR-4635, hsa-miR-1197, hsa-miR-4659b-3p, hsa-miR-301a-5p, hsa-miR-664b-3p, hsa-miR-4748, hsa-miR-6864-5p,
hsa-miR-6864-3p, hsa-miR-92a-2-5p, hsa-miR-34b-3p, hsa-miR-4753-5p, hsa-miR-5088-3p, hsa-miR-548x-5p, hsa-miR-4803, hsa-miR-499b-3p, hsa-miR-4662a-3p, hsa-miR-1180-5p, hsa-miR-7154-3p, hsa-miR-187-5p, hsa-miR-208b-3p, hsa-miR-98-3p, hsa-miR-6811-3p, hsa-miR-6847-3p, hsa-miR-589-5p, hsa-let-7d-5p, hsa-miR-3658, hsa-miR-6741-5p, hsa-miR-518c-5p, hsa-miR-4458, hsa-miR-759, hsa-miR-6851-3p, hsa-miR-6516-3p,
hsa-miR-668-3p, hsa-miR-197-5p, hsa-miR-3689b-5p, hsa-miR-4534, hsa-miR-4772-5p, hsa-miR-505-3p, hsa-miR-1273h-5p, hsa-miR-1305, hsa-miR-10a-3p, hsa-miR-548t-3p, hsa-miR-548z, hsa-miR-526b-5p, hsa-miR-1909-3p, hsa-miR-4469, hsa-miR-99a-5p, hsa-miR-548e-3p, hsa-miR-4771, hsa-miR-7107-3p, hsa-miR-127-3p, hsa-miR-4433b-5p, hsa-miR-633, hsa-miR-4724-5p, hsa-miR-3122, hsa-miR-625-5p, hsa-miR-5680,
hsa-miR-3919, hsa-miR-1321, hsa-miR-329-5p, hsa-miR-1277-5p, hsa-miR-4682, hsa-miR-4514, hsa-miR-4746-3p, hsa-miR-548s, hsa-miR-583, hsa-miR-4632-3p, hsa-miR-2276-3p, hsa-miR-214-5p, hsa-miR-21-5p, hsa-miR-30a-5p, hsa-miR-3154, hsa-miR-548ar-5p, hsa-miR-4795-5p, hsa-miR-3157-3p, hsa-let-7e-5p, hsa-miR-5094, hsa-miR-4999-5p, hsa-miR-6755-5p, hsa-miR-483-5p, hsa-miR-5004-5p, hsa-miR-186-3p,
hsa-miR-6828-3p, hsa-miR-34c-5p, hsa-miR-8079, hsa-miR-30a-3p, hsa-miR-1268b, hsa-miR-6818-5p, hsa-miR-4774-3p, hsa-miR-6842-3p, hsa-miR-5192, hsa-miR-5699-3p, hsa-miR-4483, hsa-miR-5696, hsa-miR-30b-5p, hsa-miR-548ah-3p, hsa-miR-499a-3p, hsa-miR-548az-3p, hsa-miR-450a-2-3p, hsa-let-7b-5p, hsa-miR-4789-5p, hsa-miR-30c-5p, hsa-miR-6875-3p, hsa-miR-520d-3p, hsa-miR-6515-5p, hsa-miR-653-5p, hsa-miR-548i,
hsa-miR-5197-3p, hsa-miR-619-3p, hsa-miR-300, hsa-miR-4279, hsa-miR-5196-3p, hsa-miR-141-5p, hsa-miR-7-1-3p, hsa-miR-3140-5p, hsa-miR-4779, hsa-miR-425-3p, hsa-miR-6758-5p, hsa-miR-4294, hsa-miR-548c-5p, hsa-miR-6500-3p, hsa-miR-625-3p, hsa-miR-4447, hsa-miR-4276, hsa-miR-4650-5p, hsa-miR-3616-3p, hsa-miR-93-5p, hsa-miR-4508, hsa-miR-4665-5p, hsa-miR-5193, hsa-miR-5003-5p, hsa-miR-490-3p

microRNA set: Oxytocin signaling pathway
